Set: CD141-positive Myeloid Dendritic cell - Respiratory System
Species: Homo sapiens
Database: Enrichr library HuBMAP ASCTplusB augmented 2022
Set type: marker genes of a cell type
Resource: https://hubmapconsortium.github.io/ccf-asct-reporter/

Genes (105):
- ADORA3 (adenosine A3 receptor)
- AIF1 (allograft inflammatory factor 1)
- AQP9 (aquaporin 9)
- C1QA (complement C1q A chain)
- C1QB (complement C1q B chain)
- C1QC (complement C1q C chain)
- CADM1 (cell adhesion molecule 1)
- CCL18 (C-C motif chemokine ligand 18)
- CCL21 (C-C motif chemokine ligand 21)
- CCR2 (C-C motif chemokine receptor 2)
- CD1C (CD1c molecule)
- CD1E (CD1e molecule)
- CD300A (CD300a molecule)
- CD300LB (CD300 molecule like family member b)
- CD300LF (CD300 molecule like family member f)
- CD48 (CD48 molecule)
- CD52 (CD52 molecule)
- CD53 (CD53 molecule)
- CD74 (CD74 molecule)
- CD86 (CD86 molecule)
- CD93 (CD93 molecule)
- CLEC10A (C-type lectin domain containing 10A)
- CLEC12A (C-type lectin domain family 12 member A)
- CLEC4D (C-type lectin domain family 4 member D)
- CLEC5A (C-type lectin domain containing 5A)
- CLEC9A (C-type lectin domain containing 9A)
- COL6A5 (collagen type VI alpha 5 chain)
- CPA3 (carboxypeptidase A3)
- CSF2RB (colony stimulating factor 2 receptor subunit beta)
- CXCL9 (C-X-C motif chemokine ligand 9)
- CYBB (cytochrome b-245 beta chain)
- DOK2 (docking protein 2)
- F13A1 (coagulation factor XIII A chain)
- FBP1 (fructose-bisphosphatase 1)
- FCER1A (Fc epsilon receptor Ia)
- FCGR3A (Fc gamma receptor IIIa)
- FGR (FGR proto-oncogene, Src family tyrosine kinase)
- FHL5 (four and a half LIM domains 5)
- FLT3 (fms related receptor tyrosine kinase 3)
- FOLR2 (folate receptor beta)
- GAPT (GRB2 binding adaptor protein, transmembrane)
- GGTA1P
- GIMAP4 (GTPase, IMAP family member 4)
- GIMAP5 (GTPase, IMAP family member 5)
- GIMAP6 (GTPase, IMAP family member 6)
- GIMAP8 (GTPase, IMAP family member 8)
- HCK (HCK proto-oncogene, Src family tyrosine kinase)
- HCLS1 (hematopoietic cell-specific Lyn substrate 1)
- HLA-DPA1 (major histocompatibility complex, class II, DP alpha 1)
- HLA-DPB1 (major histocompatibility complex, class II, DP beta 1)
- HLA-DQB1 (major histocompatibility complex, class II, DQ beta 1)
- HLA-DRA (major histocompatibility complex, class II, DR alpha)
- HLA-DRB1 (major histocompatibility complex, class II, DR beta 1)
- HLA-DRB3 (major histocompatibility complex, class II, DR beta 3)
- IGHA1 (immunoglobulin heavy constant alpha 1)
- IGHM (immunoglobulin heavy constant mu)
- IGKC (immunoglobulin kappa constant)
- IGLC2 (immunoglobulin lambda constant 2)
- IKZF1 (IKAROS family zinc finger 1)
- IL10RA (interleukin 10 receptor subunit alpha)
- JAML (junction adhesion molecule like)
- LAPTM5 (lysosomal protein transmembrane 5)
- LCP2 (lymphocyte cytosolic protein 2)
- LILRA1 (leukocyte immunoglobulin like receptor A1)
- LILRB2 (leukocyte immunoglobulin like receptor B2)
- LY86 (lymphocyte antigen 86)
- LYVE1 (lymphatic vessel endothelial hyaluronan receptor 1)
- LYZ (lysozyme)
- MARCO (macrophage receptor with collagenous structure)
- MNDA (myeloid cell nuclear differentiation antigen)
- MPEG1 (macrophage expressed 1)
- MRC1 (mannose receptor C-type 1)
- MS4A14 (membrane spanning 4-domains A14)
- MS4A4A (membrane spanning 4-domains A4A)
- MS4A6A (membrane spanning 4-domains A6A)
- MS4A7 (membrane spanning 4-domains A7)
- MTARC2 (mitochondrial amidoxime reducing component 2)
- NCF1C (neutrophil cytosolic factor 1C (pseudogene))
- NCF4 (neutrophil cytosolic factor 4)
- NEDD9 (neural precursor cell expressed, developmentally down-regulated 9)
- P2RY13 (purinergic receptor P2Y13)
- P2RY14 (purinergic receptor P2Y14)
- PARVG (parvin gamma)
- PIK3R6 (phosphoinositide-3-kinase regulatory subunit 6)
- PLEK (pleckstrin)
- PLVAP (plasmalemma vesicle associated protein)
- RASAL3 (RAS protein activator like 3)
- RGS1 (regulator of G protein signaling 1)
- RNASE1 (ribonuclease A family member 1, pancreatic)
- RNASE6 (ribonuclease A family member 6)
- RUBCNL (rubicon like autophagy enhancer)
- SAMSN1 (SAM domain, SH3 domain and nuclear localization signals 1)
- SASH3 (SAM and SH3 domain containing 3)
- SIGLEC7 (sialic acid binding Ig like lectin 7)
- SPI1 (Spi-1 proto-oncogene)
- STAP1 (signal transducing adaptor family member 1)
- TAGAP (T cell activation RhoGTPase activating protein)
- THBD (thrombomodulin)
- TIFAB (TIFA inhibitor)
- TLR8 (toll like receptor 8)
- TMEM273 (transmembrane protein 273)
- TNS1 (tensin 1)
- TYROBP (transmembrane immune signaling adaptor TYROBP)
- VSIG4 (V-set and immunoglobulin domain containing 4)
- WDFY4 (WDFY family member 4)
